Organism: Homo sapiens
Source: Harmonizome dataset NURSA Protein Complexes
Set type: protein complex
Association: protein-protein complex associations by identification of protein in complex recovered using IP-MS
Measurement: protein complex by immuno-precipitation followed by mass spectrometry

Genes (91):
- ACTG1 (actin gamma 1)
- AHNAK (AHNAK nucleoprotein)
- AHNAK2 (AHNAK nucleoprotein 2)
- ANXA2 (annexin A2)
- DDX17 (DEAD-box helicase 17)
- DDX39A (DExD-box helicase 39A)
- DIDO1 (death inducer-obliterator 1)
- DLAT (dihydrolipoamide S-acetyltransferase)
- DMPK (DM1 protein kinase)
- DSP (desmoplakin)
- EEF1A1 (eukaryotic translation elongation factor 1 alpha 1)
- EEF1A2 (eukaryotic translation elongation factor 1 alpha 2)
- EIF4A3 (eukaryotic translation initiation factor 4A3)
- EML2 (EMAP like 2)
- EXOSC4 (exosome component 4)
- FASN (fatty acid synthase)
- FLNA (filamin A)
- GATAD2B (GATA zinc finger domain containing 2B)
- GTF2I (general transcription factor IIi)
- HDAC1 (histone deacetylase 1)
- HNRNPK (heterogeneous nuclear ribonucleoprotein K)
- HSP90AA1 (heat shock protein 90 alpha family class A member 1)
- HSP90AB1 (heat shock protein 90 alpha family class B member 1)
- HSPA1B (heat shock protein family A (Hsp70) member 1B)
- HSPA2 (heat shock protein family A (Hsp70) member 2)
- HSPA5 (heat shock protein family A (Hsp70) member 5)
- HSPA6 (heat shock protein family A (Hsp70) member 6)
- HSPA8 (heat shock protein family A (Hsp70) member 8)
- HSPB1 (heat shock protein family B (small) member 1)
- IPO5 (importin 5)
- IRF2BP1 (interferon regulatory factor 2 binding protein 1)
- IRF2BP2 (interferon regulatory factor 2 binding protein 2)
- JAG2 (jagged canonical Notch ligand 2)
- KIF23 (kinesin family member 23)
- LATS1 (large tumor suppressor kinase 1)
- LATS2 (large tumor suppressor kinase 2)
- LMNA (lamin A/C)
- LMNB1 (lamin B1)
- MAD1L1 (mitotic arrest deficient 1 like 1)
- MGA (MAX dimerization protein MGA)
- MKI67 (marker of proliferation Ki-67)
- MTA2 (metastasis associated 1 family member 2)
- MTA3 (metastasis associated 1 family member 3)
- NUMA1 (nuclear mitotic apparatus protein 1)
- OPTN (optineurin)
- PARP1 (poly(ADP-ribose) polymerase 1)
- PCBP1 (poly(rC) binding protein 1)
- PCBP3 (poly(rC) binding protein 3)
- PDHX (pyruvate dehydrogenase complex component X)
- PLOD3 (procollagen-lysine,2-oxoglutarate 5-dioxygenase 3)
- POLDIP3 (DNA polymerase delta interacting protein 3)
- PRDX6 (peroxiredoxin 6)
- PRPF40A (pre-mRNA processing factor 40A)
- PTBP2 (polypyrimidine tract binding protein 2)
- PUSL1 (pseudouridine synthase like 1)
- QKI (QKI, KH domain containing RNA binding)
- RACGAP1 (Rac GTPase activating protein 1)
- RBBP4 (RB binding protein 4, chromatin remodeling factor)
- RBM39 (RNA binding motif protein 39)
- RFC4 (replication factor C subunit 4)
- RPL13 (ribosomal protein L13)
- RPS4Y2 (ribosomal protein S4 Y-linked 2)
- RPS8 (ribosomal protein S8)
- RUVBL2 (RuvB like AAA ATPase 2)
- SEC16A (SEC16 homolog A, endoplasmic reticulum export factor)
- SEC23B (SEC23 homolog B, COPII component)
- SEC24B (SEC24 homolog B, COPII component)
- SHCBP1 (SHC binding and spindle associated 1)
- SMARCE1 (SWI/SNF related BAF chromatin remodeling complex subunit E1)
- SNRNP200 (small nuclear ribonucleoprotein U5 subunit 200)
- SRRM2 (serine/arginine repetitive matrix 2)
- TARDBP (TAR DNA binding protein)
- TERF2 (telomeric repeat binding factor 2)
- TERF2IP (TERF2 interacting protein)
- TFG (trafficking from ER to golgi regulator)
- TMPO (thymopoietin)
- TOP2A (DNA topoisomerase II alpha)
- TRIP13 (thyroid hormone receptor interactor 13)
- TUBA1C (tubulin alpha 1c)
- TUBA3E (tubulin alpha 3e)
- TUBB (tubulin beta class I)
- TUBB2A (tubulin beta 2A class IIa)
- TUBB4B (tubulin beta 4B class IVb)
- TUBB6 (tubulin beta 6 class V)
- TUBB7P (tubulin beta 7 pseudogene)
- VIM (vimentin)
- YWHAE (tyrosine 3-monooxygenase/tryptophan 5-monooxygenase activation protein epsilon)
- YWHAG (tyrosine 3-monooxygenase/tryptophan 5-monooxygenase activation protein gamma)
- YWHAQ (tyrosine 3-monooxygenase/tryptophan 5-monooxygenase activation protein theta)
- YWHAZ (tyrosine 3-monooxygenase/tryptophan 5-monooxygenase activation protein zeta)
- ZSCAN21 (zinc finger and SCAN domain containing 21)

Set: BL2210 (LATS1)
